Organism: Homo sapiens
Source: Harmonizome dataset Pathway Commons Protein-Protein Interactions
Set type: interacting protein
Association: protein-protein associations from low-throughput or high-throughput protein-protein interaction data
Measurement: association by data aggregation

Genes (58):
- CCT3 (chaperonin containing TCP1 subunit 3)
- CCT4 (chaperonin containing TCP1 subunit 4)
- CCT5 (chaperonin containing TCP1 subunit 5)
- CCT8 (chaperonin containing TCP1 subunit 8)
- CEP55 (centrosomal protein 55)
- DDX17 (DEAD-box helicase 17)
- DDX3X (DEAD-box helicase 3 X-linked)
- DDX3Y (DEAD-box helicase 3 Y-linked)
- DDX5 (DEAD-box helicase 5)
- EEF1A1 (eukaryotic translation elongation factor 1 alpha 1)
- EEF1A1P5 (eukaryotic translation elongation factor 1 alpha 1 pseudogene 5)
- EEF1A2 (eukaryotic translation elongation factor 1 alpha 2)
- EIF2B1 (eukaryotic translation initiation factor 2B subunit alpha)
- EIF2B2 (eukaryotic translation initiation factor 2B subunit beta)
- EIF2B3 (eukaryotic translation initiation factor 2B subunit gamma)
- EIF2B4 (eukaryotic translation initiation factor 2B subunit delta)
- EIF2B5 (eukaryotic translation initiation factor 2B subunit epsilon)
- EIF2S3 (eukaryotic translation initiation factor 2 subunit gamma)
- EIPR1 (EARP complex and GARP complex interacting protein 1)
- EXOC2 (exocyst complex component 2)
- FUS (FUS DNA/RNA binding protein)
- GOLGA2 (golgin A2)
- HSPA1L (heat shock protein family A (Hsp70) member 1 like)
- HSPA5 (heat shock protein family A (Hsp70) member 5)
- IRF3 (interferon regulatory factor 3)
- KCTD9 (potassium channel tetramerization domain containing 9)
- KHSRP (KH-type splicing regulatory protein)
- MAD1L1 (mitotic arrest deficient 1 like 1)
- MRPS27 (mitochondrial ribosomal protein S27)
- MYL6 (myosin light chain 6)
- MYL6B (myosin light chain 6B)
- NME4 (NME/NM23 nucleoside diphosphate kinase 4)
- PFKP (phosphofructokinase, platelet)
- POLD1 (DNA polymerase delta 1, catalytic subunit)
- RTRAF (RNA transcription, translation and transport factor)
- RUVBL1 (RuvB like AAA ATPase 1)
- STX6 (syntaxin 6)
- TCP1 (t-complex 1)
- TFG (trafficking from ER to golgi regulator)
- THOC1 (THO complex subunit 1)
- THOC2 (THO complex subunit 2)
- TMEM109 (transmembrane protein 109)
- TRAF6 (TNF receptor associated factor 6)
- TSGA10 (testis specific 10)
- TUBA1A (tubulin alpha 1a)
- TUBA1C (tubulin alpha 1c)
- TUBB (tubulin beta class I)
- TXNDC9 (thioredoxin domain containing 9)
- UBC (ubiquitin C)
- USP7 (ubiquitin specific peptidase 7)
- VAMP4 (vesicle associated membrane protein 4)
- VAT1 (vesicle amine transport 1)
- VCP (valosin containing protein)
- VPS51 (VPS51 subunit of GARP complex)
- VPS52 (VPS52 subunit of GARP complex)
- VPS54 (VPS54 subunit of GARP complex)
- WRNIP1 (WRN helicase interacting protein 1)
- XPO5 (exportin 5)

Gene list: VPS53
vacuolar protein sorting 53 homolog (S. cerevisiae). This gene encodes a protein with sequence similarity to the yeast Vps53p protein. Vps53p is involved in retrograde vesicle trafficking in late Golgi. [provided by RefSeq, Jul 2008] (NCBI Entrez Gene Database, 55275)
Link: http://www.ncbi.nlm.nih.gov/gene/55275
